Phenotype: female germline cell
Species: Drosophila melanogaster
Database: FlyBase phenotype annotations (phenotypic class, or the anatomical structure affected)
Description: Cell that develops into or is itself an egg.
Identifier: FBbt:00057012
Synonyms: female germ cell
Parent terms: is a germline cell; is a female-specific anatomical entity
Child terms with annotated genes: cystoblast (12); cyst cell of ovary (27); nurse cell (202); oocyte (322)
Further genes annotated only to more specific terms: 405

Genes whose perturbation gives this phenotype (39):
- hid (head involution defective): hid<05014> (oogenesis, oogenesis) PMID:31391501
- pgc (polar granule component): pgc<Δ> (oogenesis, oogenesis) PMID:29198563; pgc<Δ> (oogenesis, somatic clone) PMID:29198563
- Sec6 (Secretory 6): Sec6<Ex15> (germline clone) PMID:15728258
- baf (barrier to autointegration factor): baf<gfpA13T> PMID:36842139
- CG14545 (uncharacterized protein): bbn<null> PMID:40663062; bbn<KO> (decreased number) PMID:40215271
- Dlg5 (Discs large 5): Dlg5<5D48> (somatic clone) PMID:25795662; Dlg5<5D48> PMID:25795662
- pag (parva germina): pag<S026332> PMID:15704116
- yki (yorkie): yki<B5> (decreased number, germline clone) PMID:39067502
- Rbfox1 (RNA-binding Fox protein 1): Rbfox1<e03440> (germline clone) PMID:20724451; Rbfox1<dsRed.1> (increased number) PMID:26954550
- sov (small ovary): sov<del1> (germline clone, oogenesis, progressive) PMID:30389853
- eIF3e (eukaryotic translation initiation factor 3 subunit e): eIF3e<10547> (germline clone) PMID:18493598
- fu (fused): fu<41> (increased number) PMID:21145463
- clu (clueless): clu<EP969> PMID:19638420
- bgcn (benign gonial cell neoplasm): bgcn<1> (germline clone, increased number) PMID:39067502
- ecd (ecdysoneless): ecd<1> (increased number, heat sensitive) PMID:21423150
- nclb (no child left behind): nclb<2> (somatic clone) PMID:21752937; nclb<2> PMID:21752937; nclb<1> PMID:21752937
- CG17202 (uncharacterized protein): Mycbp<null> PMID:41325460; Mycbp<KO> (decreased number) PMID:40215271
- ALiX (ALG-2 interacting protein X): ALiX<f03094> PMID:25635693; ALiX<3> PMID:25635693
- scny (scrawny): scny<roo> PMID:19217892
- Fmr1 (Fragile X messenger ribonucleoprotein 1): Fmr1<Δ113M> PMID:34531401
- snf (sans fille): snf<148> PMID:40215271
- p53 (p53): p53<A2.3> PMID:35023826; p53<5A-1-4> PMID:35023826; p53<5A-1-4> (oogenesis, oogenesis) PMID:31391501
- vnc (variable nurse cells): vnc<14> PMID:20882681
- shrb (shrub): shrb<G5> PMID:25647097; shrb<O3> PMID:25647097; shrb<EY05194> PMID:25647097
- Hecw (Hecw ubiquitin protein ligase): Hecw<KO> PMID:34531401; Hecw<CI> PMID:34531401
- zpg (zero population growth): zpg<z-2533> PMID:19237687
- usp (ultraspiracle): usp<GAL4::LBD.hs> (increased number, heat sensitive) PMID:21423150
- CycB (Cyclin B): CycB<2> (oogenesis, oogenesis) PMID:29198563; CycB<2> PMID:19237687
- ovo (ovo): ovo<ΔBP> (absent) PMID:39489490; ovo<D1rv22> (absent) PMID:39489490; ovo<D1rv23> (absent) PMID:39489490
- Sec5 (Secretory 5): Sec5<E10> (germline clone) PMID:15728258
- Btk (Bruton tyrosine kinase): Btk<fic-P> PMID:24436419; Btk<fic-P> PMID:25803041
- EcR (Ecdysone receptor): EcR<GAL4::LBD.hs> (increased number, heat sensitive) PMID:21423150; EcR<B1.hs> (increased number, heat sensitive) PMID:21423150; EcR<A.hs> (increased number, heat sensitive) PMID:21423150
- bam (bag of marbles): bam<Δ86> (oogenesis, oogenesis) PMID:29198563; bam<BG> (germline clone, increased number) PMID:39067502; bam<Δ86> (germline clone, increased number) PMID:39067502; 1 more
- tkv (thickveins): tkv<S238A.ca.bam> (increased number) PMID:21145463
- Cdk7 (Cyclin-dependent kinase 7): Cdk7<ts> (temperature conditional)
- Su(var)3-3 (Suppressor of variegation 3-3): Su(var)3-3<ΔN> PMID:17462898
- otu (ovarian tumor): otu<1> (decreased number) PMID:40215271
- stwl (stonewall): stwl<j6C3> (decreased number) PMID:35324887
- l(2)gd1 (lethal (2) giant discs 1): l(2)gd1<d7> (germline clone) PMID:25647097
